Organism: Homo sapiens
Source: miEAA, GO Annotations indirect mature

microRNAs (603):
hsa-miR-199b-3p, hsa-miR-4313, hsa-miR-411-3p, hsa-miR-3129-5p, hsa-miR-5194, hsa-miR-509-3-5p, hsa-miR-4655-5p, hsa-miR-103a-3p, hsa-miR-5688, hsa-miR-520c-3p, hsa-miR-181d-5p, hsa-miR-708-3p, hsa-miR-6733-3p, hsa-miR-507, hsa-miR-4717-3p, hsa-miR-155-5p, hsa-miR-6790-3p, hsa-miR-371a-5p, hsa-miR-6890-3p, hsa-miR-5089-5p, hsa-miR-491-5p, hsa-miR-297, hsa-miR-744-5p, hsa-miR-3165, hsa-miR-302a-3p,
hsa-miR-6840-3p, hsa-miR-4436a, hsa-miR-1281, hsa-miR-6834-3p, hsa-miR-1224-5p, hsa-miR-4670-3p, hsa-miR-4707-3p, hsa-miR-548e-3p, hsa-miR-6727-3p, hsa-miR-1913, hsa-miR-497-5p, hsa-miR-19b-3p, hsa-miR-4731-5p, hsa-miR-6857-5p, hsa-miR-892c-5p, hsa-miR-940, hsa-miR-5000-3p, hsa-miR-455-3p, hsa-miR-3184-3p, hsa-miR-373-3p, hsa-miR-30a-5p, hsa-miR-6756-5p, hsa-let-7g-5p, hsa-miR-661, hsa-miR-548a-3p,
hsa-miR-3140-3p, hsa-miR-302b-3p, hsa-miR-1321, hsa-miR-4745-5p, hsa-miR-938, hsa-miR-765, hsa-miR-6884-5p, hsa-miR-6072, hsa-miR-1205, hsa-miR-4514, hsa-miR-379-3p, hsa-miR-4312, hsa-miR-1252-5p, hsa-miR-548ar-3p, hsa-miR-372-5p, hsa-miR-7157-5p, hsa-miR-1284, hsa-miR-1233-3p, hsa-miR-7111-3p, hsa-miR-488-5p, hsa-miR-936, hsa-miR-675-3p, hsa-miR-6873-3p, hsa-miR-3174, hsa-miR-3177-5p,
hsa-miR-200a-3p, hsa-miR-6126, hsa-miR-557, hsa-miR-4302, hsa-miR-3529-3p, hsa-miR-4643, hsa-miR-3689b-3p, hsa-miR-29b-3p, hsa-miR-363-3p, hsa-miR-3691-3p, hsa-miR-148a-3p, hsa-miR-4481, hsa-miR-6738-3p, hsa-miR-6893-5p, hsa-miR-4793-3p, hsa-miR-544b, hsa-miR-373-5p, hsa-miR-374a-5p, hsa-miR-7160-5p, hsa-miR-6864-3p, hsa-miR-1976, hsa-miR-495-3p, hsa-miR-519d-3p, hsa-miR-2278, hsa-miR-6501-3p,
hsa-miR-135b-5p, hsa-miR-6720-5p, hsa-miR-124-3p, hsa-miR-4690-5p, hsa-miR-423-5p, hsa-miR-6513-5p, hsa-miR-4701-3p, hsa-miR-3677-5p, hsa-miR-663a, hsa-miR-4468, hsa-miR-6788-5p, hsa-miR-30b-3p, hsa-miR-6785-5p, hsa-miR-5697, hsa-miR-4782-5p, hsa-miR-3665, hsa-miR-125b-5p, hsa-miR-1908-5p, hsa-miR-5589-3p, hsa-miR-4282, hsa-miR-4434, hsa-miR-548aq-3p, hsa-miR-1237-5p, hsa-miR-324-3p, hsa-miR-6754-5p,
hsa-miR-4637, hsa-miR-519b-3p, hsa-miR-6777-5p, hsa-miR-4722-5p, hsa-let-7d-5p, hsa-miR-548j-3p, hsa-miR-3667-3p, hsa-miR-527, hsa-miR-1200, hsa-miR-466, hsa-miR-4488, hsa-miR-3121-3p, hsa-miR-193a-3p, hsa-miR-3122, hsa-miR-376b-3p, hsa-miR-664a-5p, hsa-miR-4485-5p, hsa-miR-302b-5p, hsa-miR-7106-3p, hsa-miR-6741-3p, hsa-miR-122-5p, hsa-miR-6838-5p, hsa-miR-92a-3p, hsa-miR-1262, hsa-miR-4276,
hsa-miR-5001-3p, hsa-miR-1299, hsa-miR-6716-5p, hsa-miR-6733-5p, hsa-miR-4699-3p, hsa-miR-424-5p, hsa-miR-6853-3p, hsa-miR-192-5p, hsa-miR-548u, hsa-miR-4433a-3p, hsa-miR-182-5p, hsa-miR-5004-5p, hsa-miR-30c-1-3p, hsa-miR-5694, hsa-miR-520h, hsa-miR-15b-5p, hsa-let-7c-5p, hsa-miR-4291, hsa-miR-6512-3p, hsa-miR-4524a-5p, hsa-miR-4793-5p, hsa-miR-6083, hsa-miR-520b-3p, hsa-let-7f-5p, hsa-miR-6885-3p,
hsa-miR-212-3p, hsa-miR-25-3p, hsa-miR-4509, hsa-miR-6825-5p, hsa-miR-4772-3p, hsa-miR-378j, hsa-miR-452-3p, hsa-miR-4505, hsa-miR-3065-5p, hsa-miR-17-5p, hsa-miR-132-3p, hsa-miR-4301, hsa-miR-4522, hsa-miR-4736, hsa-miR-125a-3p, hsa-miR-6499-3p, hsa-miR-3671, hsa-miR-5003-3p, hsa-miR-4727-3p, hsa-miR-6870-3p, hsa-miR-595, hsa-miR-1250-3p, hsa-miR-5703, hsa-miR-196a-3p, hsa-miR-3935,
hsa-miR-133b, hsa-miR-659-3p, hsa-miR-4753-5p, hsa-miR-425-3p, hsa-miR-3680-3p, hsa-miR-759, hsa-miR-452-5p, hsa-miR-19a-3p, hsa-miR-520e-3p, hsa-miR-6516-5p, hsa-miR-6756-3p, hsa-miR-205-5p, hsa-miR-202-3p, hsa-miR-519c-3p, hsa-miR-571, hsa-miR-32-5p, hsa-miR-6856-3p, hsa-miR-5681b, hsa-miR-6864-5p, hsa-miR-4729, hsa-miR-214-3p, hsa-miR-3927-3p, hsa-miR-574-3p, hsa-miR-98-5p, hsa-miR-891b,
hsa-miR-450b-5p, hsa-miR-545-3p, hsa-miR-302c-3p, hsa-miR-152-5p, hsa-miR-802, hsa-miR-215-5p, hsa-miR-7844-5p, hsa-miR-6776-5p, hsa-miR-191-3p, hsa-miR-6875-3p, hsa-miR-3609, hsa-miR-600, hsa-miR-186-3p, hsa-miR-6724-5p, hsa-miR-766-3p, hsa-miR-3977, hsa-miR-6806-5p, hsa-miR-516b-5p, hsa-miR-4478, hsa-miR-93-5p, hsa-miR-6849-3p, hsa-miR-548av-3p, hsa-miR-148b-3p, hsa-miR-6843-3p, hsa-miR-7977,
hsa-miR-5695, hsa-miR-4424, hsa-miR-637, hsa-miR-26b-5p, hsa-miR-20b-5p, hsa-miR-144-3p, hsa-miR-665, hsa-miR-5008-3p, hsa-miR-6749-3p, hsa-miR-92a-2-5p, hsa-miR-6799-5p, hsa-miR-1179, hsa-miR-518a-5p, hsa-miR-548x-3p, hsa-miR-6739-5p, hsa-miR-6511b-5p, hsa-miR-212-5p, hsa-miR-6798-5p, hsa-miR-650, hsa-miR-296-5p, hsa-miR-380-3p, hsa-miR-203a-3p, hsa-miR-6074, hsa-miR-4779, hsa-miR-6787-3p,
hsa-miR-2467-3p, hsa-miR-642a-5p, hsa-miR-942-5p, hsa-miR-4691-5p, hsa-miR-30e-5p, hsa-miR-6877-5p, hsa-miR-562, hsa-miR-6165, hsa-miR-4433b-3p, hsa-miR-4310, hsa-miR-149-3p, hsa-miR-3121-5p, hsa-miR-6833-3p, hsa-miR-30d-5p, hsa-miR-1827, hsa-miR-656-5p, hsa-miR-509-5p, hsa-miR-1911-3p, hsa-miR-198, hsa-miR-504-5p, hsa-miR-6778-3p, hsa-miR-450a-1-3p, hsa-miR-4534, hsa-miR-519a-3p, hsa-miR-6736-3p,
hsa-miR-548p, hsa-miR-331-3p, hsa-miR-6878-3p, hsa-miR-3689a-3p, hsa-miR-302d-5p, hsa-miR-3664-5p, hsa-miR-567, hsa-miR-100-5p, hsa-miR-506-5p, hsa-miR-4727-5p, hsa-miR-3163, hsa-miR-6891-3p, hsa-miR-4673, hsa-miR-548f-3p, hsa-miR-3149, hsa-miR-107, hsa-miR-646, hsa-miR-503-5p, hsa-miR-548az-3p, hsa-miR-1248, hsa-miR-3156-3p, hsa-miR-1206, hsa-miR-520a-3p, hsa-miR-6839-5p, hsa-miR-5193,
hsa-miR-512-3p, hsa-miR-1910-3p, hsa-miR-648, hsa-miR-8083, hsa-miR-4794, hsa-miR-6808-5p, hsa-miR-633, hsa-miR-5586-3p, hsa-miR-150-5p, hsa-miR-371b-5p, hsa-miR-873-5p, hsa-miR-485-5p, hsa-miR-877-3p, hsa-miR-5787, hsa-miR-3127-3p, hsa-miR-223-3p, hsa-miR-146a-5p, hsa-miR-218-5p, hsa-miR-145-5p, hsa-miR-1914-5p, hsa-miR-7-2-3p, hsa-miR-5706, hsa-miR-153-3p, hsa-miR-302e, hsa-miR-6752-3p,
hsa-miR-4252, hsa-miR-152-3p, hsa-miR-6742-3p, hsa-miR-3686, hsa-miR-7109-3p, hsa-miR-1305, hsa-miR-6736-5p, hsa-miR-451b, hsa-miR-6889-5p, hsa-miR-3913-5p, hsa-miR-7106-5p, hsa-miR-6848-5p, hsa-miR-302a-5p, hsa-miR-4668-5p, hsa-miR-6888-3p, hsa-miR-199a-3p, hsa-miR-4528, hsa-miR-195-5p, hsa-miR-3162-3p, hsa-miR-6886-3p, hsa-miR-6811-5p, hsa-miR-29b-1-5p, hsa-miR-1276, hsa-miR-4428, hsa-miR-3929,
hsa-miR-627-3p, hsa-miR-6848-3p, hsa-miR-548c-3p, hsa-miR-128-1-5p, hsa-miR-616-5p, hsa-miR-193b-3p, hsa-miR-5088-3p, hsa-miR-4284, hsa-miR-499a-3p, hsa-miR-187-3p, hsa-miR-6089, hsa-miR-6846-5p, hsa-miR-190a-3p, hsa-miR-6510-3p, hsa-miR-1307-3p, hsa-miR-3173-3p, hsa-miR-6744-3p, hsa-miR-4324, hsa-miR-6780a-3p, hsa-let-7i-5p, hsa-miR-8084, hsa-miR-4797-5p, hsa-miR-21-5p, hsa-let-7e-5p, hsa-miR-27a-3p,
hsa-miR-4789-3p, hsa-miR-4733-3p, hsa-miR-23a-3p, hsa-miR-548ae-3p, hsa-miR-4645-5p, hsa-miR-30b-5p, hsa-miR-526b-3p, hsa-miR-1183, hsa-miR-615-3p, hsa-miR-548ah-3p, hsa-miR-7113-3p, hsa-miR-4450, hsa-miR-6780a-5p, hsa-miR-143-3p, hsa-miR-377-5p, hsa-miR-4682, hsa-miR-24-3p, hsa-miR-4739, hsa-miR-92b-3p, hsa-miR-6738-5p, hsa-miR-20a-5p, hsa-miR-6511a-5p, hsa-miR-4747-3p, hsa-miR-422a, hsa-miR-892b,
hsa-miR-5197-3p, hsa-miR-129-5p, hsa-miR-432-5p, hsa-miR-4458, hsa-miR-6779-5p, hsa-miR-4768-5p, hsa-miR-1247-3p, hsa-miR-5008-5p, hsa-miR-4279, hsa-miR-548aj-3p, hsa-miR-7157-3p, hsa-miR-642b-3p, hsa-miR-3152-3p, hsa-miR-130a-3p, hsa-miR-4290, hsa-miR-328-3p, hsa-miR-4757-5p, hsa-miR-508-5p, hsa-miR-873-3p, hsa-miR-133a-3p, hsa-miR-5587-5p, hsa-miR-4495, hsa-miR-1-3p, hsa-miR-4728-5p, hsa-miR-657,
hsa-miR-5003-5p, hsa-miR-142-3p, hsa-miR-410-3p, hsa-miR-542-3p, hsa-miR-1273h-5p, hsa-miR-3153, hsa-miR-15a-5p, hsa-miR-1468-3p, hsa-let-7b-5p, hsa-miR-30c-2-3p, hsa-miR-7161-5p, hsa-miR-181c-3p, hsa-miR-4270, hsa-miR-140-3p, hsa-miR-6086, hsa-miR-4418, hsa-miR-6881-3p, hsa-miR-3120-5p, hsa-miR-670-3p, hsa-miR-181b-5p, hsa-miR-642a-3p, hsa-miR-6506-5p, hsa-miR-4500, hsa-miR-34a-5p, hsa-miR-3612,
hsa-miR-675-5p, hsa-miR-6807-5p, hsa-miR-1237-3p, hsa-miR-6821-3p, hsa-miR-186-5p, hsa-miR-6734-3p, hsa-miR-302d-3p, hsa-miR-335-5p, hsa-miR-4678, hsa-miR-4537, hsa-miR-140-5p, hsa-miR-653-5p, hsa-miR-331-5p, hsa-miR-577, hsa-miR-6831-5p, hsa-miR-22-3p, hsa-miR-4692, hsa-miR-623, hsa-miR-1914-3p, hsa-miR-4756-5p, hsa-miR-4441, hsa-miR-4460, hsa-miR-340-5p, hsa-miR-195-3p, hsa-miR-222-5p,
hsa-miR-5680, hsa-miR-3663-5p, hsa-miR-199a-5p, hsa-miR-6737-3p, hsa-miR-6766-5p, hsa-miR-7-1-3p, hsa-miR-128-2-5p, hsa-miR-6868-3p, hsa-miR-4275, hsa-miR-372-3p, hsa-miR-520g-3p, hsa-miR-1304-3p, hsa-miR-1286, hsa-miR-4778-3p, hsa-miR-106b-5p, hsa-miR-16-5p, hsa-miR-3613-3p, hsa-miR-4798-5p, hsa-miR-1252-3p, hsa-miR-6773-5p, hsa-miR-548am-3p, hsa-miR-4722-3p, hsa-miR-5591-3p, hsa-miR-660-3p, hsa-miR-1236-3p,
hsa-miR-4697-5p, hsa-miR-6792-3p, hsa-miR-383-3p, hsa-miR-4659a-3p, hsa-miR-374c-3p, hsa-miR-4744, hsa-miR-4257, hsa-miR-7110-3p, hsa-miR-4524b-5p, hsa-miR-520d-3p, hsa-miR-582-5p, hsa-miR-211-5p, hsa-miR-652-3p, hsa-miR-106a-3p, hsa-miR-135b-3p, hsa-miR-1277-5p, hsa-miR-1253, hsa-miR-6747-3p, hsa-miR-3672, hsa-miR-205-3p, hsa-miR-5196-3p, hsa-miR-548ao-3p, hsa-miR-4659b-3p, hsa-miR-122-3p, hsa-miR-5701,
hsa-miR-6131, hsa-miR-376a-3p, hsa-miR-619-5p, hsa-miR-4684-5p, hsa-miR-887-5p, hsa-miR-6817-3p, hsa-miR-367-3p, hsa-miR-106a-5p, hsa-miR-590-5p, hsa-miR-5011-5p, hsa-miR-3148, hsa-miR-370-3p, hsa-miR-7703, hsa-miR-5589-5p, hsa-miR-130b-3p, hsa-miR-30a-3p, hsa-miR-6809-5p, hsa-miR-204-5p, hsa-miR-133a-5p, hsa-miR-6504-3p, hsa-miR-4649-3p, hsa-miR-320a-3p, hsa-miR-26b-3p, hsa-let-7g-3p, hsa-miR-6891-5p,
hsa-miR-6883-5p, hsa-miR-30c-5p, hsa-miR-660-5p, hsa-miR-219a-1-3p, hsa-miR-6791-3p, hsa-miR-211-3p, hsa-let-7a-2-3p, hsa-miR-101-3p, hsa-miR-4516, hsa-miR-141-5p, hsa-miR-487b-3p, hsa-miR-6829-3p, hsa-miR-766-5p, hsa-miR-6753-5p, hsa-miR-4638-5p, hsa-miR-138-5p, hsa-miR-185-5p, hsa-miR-4742-5p, hsa-miR-3689c, hsa-miR-18a-3p, hsa-miR-181c-5p, hsa-miR-138-1-3p, hsa-miR-607, hsa-miR-27b-3p, hsa-miR-320c,
hsa-miR-4751, hsa-miR-6515-3p, hsa-let-7a-5p

microRNA set: negative regulation of blood vessel endothelial cell migration (GO:0043537)
